GTF3C5 (general transcription factor IIIC subunit 5)
Homo sapiens, TransmiR v3, ChIP-seq

Level 1: binding at a predicted promoter (28):
hsa-mir-103a-1, hsa-mir-30b, hsa-mir-30d, hsa-mir-3139, hsa-mir-3622a, hsa-mir-3675, hsa-mir-3928, hsa-mir-4477b, hsa-mir-4501, hsa-mir-4519, hsa-mir-4521, hsa-mir-4530, hsa-mir-4638, hsa-mir-4737, hsa-mir-5194, hsa-mir-5688, hsa-mir-628, hsa-mir-6501, hsa-mir-6779, hsa-mir-6790, hsa-mir-6819, hsa-mir-6885, hsa-mir-7109, hsa-mir-760, hsa-mir-8063,
hsa-mir-8073, hsa-mir-922, hsa-mir-92b

Level 2: binding at a promoter supported by high-throughput data (10):
- hsa-mir-6816
- hsa-mir-6766
- hsa-mir-3126
- hsa-mir-1303
- hsa-mir-6835
- hsa-mir-6878
- hsa-mir-4663
- hsa-mir-4744
- hsa-mir-4658
- hsa-mir-6862-1
